GO term: THO complex part of transcription export complex
Species: Rattus norvegicus
Database: Gene Ontology annotations
Description: The THO complex when it is part of the TREX (TRanscription EXport) complex that is involved in coupling transcription to export of mRNAs to the cytoplasm. In S. cerevisiae, it is composed of four subunits: Hpr1, Tho2, Thp1, and Mft1, while the human complex is composed of 7 subunits.
Identifier: GO:0000445
Synonyms: THO complex part of TREX complex
Parent terms: is a THO complex; part of transcription export complex
Aspect: cellular component
Evidence codes: IBA biological aspect of ancestor; IEA electronic annotation; ISO sequence orthology

Genes annotated directly (7):
- Thoc1 (THO complex subunit 1): part of, ISO
- Thoc2 (THO complex subunit 2): part of, IBA; IEA; ISO
- Thoc2l (THO complex subunit 2-like): part of, IBA
- Thoc3 (THO complex subunit 3): part of, ISO
- Thoc5 (THO complex subunit 5): part of, IBA; ISO
- Thoc6 (THO complex subunit 6): part of, ISO
- Thoc7 (THO complex subunit 7): part of, IEA; IBA; ISO
